Gene set: gli3
Organism: Homo sapiens
Source: Harmonizome dataset GeneRIF Biological Term Annotations
Set type: biological term
Association: gene-biological term associations from literature-supported statements describing functions of genes
Measurement: association by literature curation
GLI family zinc finger 3. This gene encodes a protein which belongs to the C2H2-type zinc finger proteins subclass of the Gli family. They are characterized as DNA-binding transcription factors and are mediators of Sonic hedgehog (Shh) signaling. The protein encoded by this gene localizes in the cytoplasm and activates patched Drosophila homolog (PTCH) gene expression. It is also thought to play a role during embryogenesis. Mutations in this gene have been associated with several diseases, including Greig cephalopolysyndactyly syndrome, Pallister-Hall syndrome, preaxial polydactyly type IV, and postaxial polydactyly types A1 and B. [provided by RefSeq, Jul 2008] (NCBI Entrez Gene Database, 2737)

Genes (12):
- SHH (sonic hedgehog signaling molecule)
- GLI1 (GLI family zinc finger 1)
- GSK3B (glycogen synthase kinase 3 beta)
- STK36 (serine/threonine kinase 36)
- TP53 (tumor protein p53)
- FSCN1 (fascin actin-bundling protein 1)
- BTRC (beta-transducin repeat containing E3 ubiquitin protein ligase)
- ZIC3 (Zic family zinc finger 3)
- GLI3 (GLI family zinc finger 3)
- MID1 (midline 1)
- SALL1 (spalt like transcription factor 1)
- TUBB3 (tubulin beta 3 class III)
